GO term: TMP catabolic process
Species: Bos taurus
Database: Gene Ontology annotations
Description: The chemical reactions and pathways resulting in the breakdown of TMP, ribosylthymine monophosphate.
Identifier: GO:0046045
Synonyms: TMP breakdown; TMP catabolism; TMP degradation
Parent terms: is a pyrimidine ribonucleoside monophosphate catabolic process; is a pyrimidine ribonucleotide catabolic process; is a TMP metabolic process
Aspect: biological process
Evidence codes: IEA electronic annotation

Genes annotated directly (1):
- DPYD (dihydropyrimidine dehydrogenase): involved in, IEA
